Organism: Drosophila melanogaster
Source: Alliance of Genome Resources disease annotations
Evidence codes: IEA electronic annotation

Associated genes (4):
- dop (drop out): implicated via orthology, IEA based on Mast4 (Mmu)
- CG6770 (uncharacterized protein): implicated via orthology, IEA based on Nupr1 (Mmu)
- bel (belle): implicated, CEA (P{hsneo}bel<neo30>|bel<6>) PMID:26876306; CEA (P{GD1324}unspecified) PMID:26876306
- sm (smooth): marker via orthology, IEA based on HNRNPL (Hsa)

Disease: Sertoli cell-only syndrome
A male infertility disease characterized by male sterility, has material basis in azospermia without abnormal sexual development.
Identifier: DOID:0050457
Synonyms: Del Castillo syndrome; germinal cell aplasia
Parent terms: is a male infertility; is a syndrome
